# Rh deficiency syndrome

Organism: Saccharomyces cerevisiae S288C
Source: Alliance of Genome Resources disease annotations
Evidence codes: IEA electronic annotation

A hemolytic anemia that is characterized by deficiency of Rh antigens, has material basis in homozygous or compound heterozygous mutation in the RHAG gene on chromosome 6p12.

Associated genes (3):
- MEP2 (ammonium permease MEP2): implicated via orthology, IEA based on RHAG (Hsa)
- MEP3 (ammonium permease MEP3): implicated via orthology, IEA based on RHAG (Hsa)
- MEP1 (ammonium permease MEP1): implicated via orthology, IEA based on RHAG (Hsa)

Identifier: DOID:0050641
Synonyms: RH-mod syndrome; RHN; Rh-null disease; RH-NULL HEMOLYTIC ANEMIA, REGULATOR TYPE; Rh-null, regulator type; Rh-null syndrome
Parent terms: is a syndrome; is a hemolytic anemia
